Organism: Homo sapiens
Source: miEAA, miRPathDB GO Biological process mature

microRNAs (59):
hsa-miR-148a-3p, hsa-miR-199a-3p, hsa-miR-96-5p, hsa-miR-27a-3p, hsa-miR-153-3p, hsa-miR-26a-5p, hsa-miR-6074, hsa-miR-1185-2-3p, hsa-miR-152-3p, hsa-miR-200c-3p, hsa-miR-223-3p, hsa-miR-146a-5p, hsa-miR-205-5p, hsa-miR-29c-5p, hsa-miR-125a-5p, hsa-miR-23a-3p, hsa-miR-200a-3p, hsa-miR-206, hsa-miR-17-5p, hsa-miR-148b-3p, hsa-miR-33b-5p, hsa-miR-27b-3p, hsa-miR-4720-3p, hsa-let-7f-2-3p, hsa-miR-182-5p,
hsa-miR-196b-5p, hsa-miR-9-5p, hsa-miR-138-5p, hsa-miR-3609, hsa-miR-26b-5p, hsa-miR-29b-3p, hsa-miR-200b-3p, hsa-miR-451a, hsa-miR-4804-3p, hsa-miR-4278, hsa-miR-101-3p, hsa-miR-4761-3p, hsa-miR-877-5p, hsa-miR-218-5p, hsa-miR-29a-3p, hsa-miR-29c-3p, hsa-miR-1185-1-3p, hsa-miR-106b-5p, hsa-miR-155-5p, hsa-miR-19a-3p, hsa-miR-448, hsa-miR-130a-3p, hsa-miR-494-3p, hsa-miR-22-3p, hsa-miR-135a-5p,
hsa-miR-181b-5p, hsa-miR-126-3p, hsa-miR-106a-5p, hsa-miR-181c-5p, hsa-miR-133b, hsa-miR-9-3p, hsa-miR-27a-5p, hsa-miR-34a-5p, hsa-miR-6789-5p

microRNA set: response to nutrient levels
